# positive regulation of phospholipase activity

Organism: Mus musculus
Source: Gene Ontology annotations
Aspect: biological process
Evidence codes: IDA direct assay; ISO sequence orthology; ISS sequence or structural similarity

Any process that increases the frequency, rate or extent of phospholipase activity, the hydrolysis of a phospholipid.

Genes annotated directly (2):
- Ccn1 (cellular communication network factor 1): acts upstream of or within, IDA PMID:19364818
- Fgfr3 (fibroblast growth factor receptor 3): involved in, ISS; ISO

Genes annotated directly: involved in, ISO (5):
Camk2b, Fgfr2, Gna13, Hpca, Pla2g5

Identifier: GO:0010518
Parent terms: is a regulation of phospholipase activity; is a positive regulation of lipase activity
